Organism: Homo sapiens
Source: ChEA3 tissue library, other lower GI
Content: genes co-expressed with the factor in samples of this tissue

Co-expressed genes (300):
N4BP2, ZNF148, ZNF678, ZNF484, TBL1XR1, ATF7IP, ZNF644, MTF2, PGAP1, RIF1, PTBP2, ZNF43, EVI5, BRWD1, CASD1, DCP2, JMJD1C, SCAF11, LRP6, MRPS30, RO60, CHML, ACVR2B, SPRED1, ZNF624,
FANCM, RICTOR, ZGRF1, PRDM5, CHD1, ATRX, ZBTB41, SENP6, USP37, SNX13, ZZZ3, ZDHHC21, ZNF451, CAND1, ZNF254, PHIP, PPIP5K2, MATR3, ZNF33B, MIB1, ZNF91, ZBTB44, ZNF594, RP11-536C10.3, ZNF638,
SP4, PHF3, ANKRD50, POU2F1, ZNF660, XPO4, ARL5B, DNAJB14, TAS2R14, NOVA1, GPAM, ZNF280D, ZNF84, MLH3, SESN3, RBM26, PTAR1, BRWD3, SMAD5, CTDSPL2, RBM12B, TAS2R31, ZBTB37, SPAST, BCLAF1,
BMPR1A, MED13, LNPEP, DOP1A, ZNF711, PTPN4, SKIC3, MKLN1, UBE3A, TAS2R19, STXBP4, TYW5, ZNF721, EPC2, TRIP11, AQR, PCM1, TMEM106B, TOGARAM1, MGA, PIBF1, RC3H1, RFX3, NHLRC2, UGGT2,
WDR36, ZNF141, TOP2B, STAG2, VMA21, TAS2R64P, NUDCD1, ZFYVE16, ZNF33A, DZIP3, MAP3K1, ZSCAN12, NAA25, ZNF81, DCUN1D1, G2E3, APPL1, TAS2R15P, USP33, RLF, PUS7L, LIN7C, ICE2, MAB21L3, POFUT3,
BRAF, LRRC40, ZNF441, RNF138, AKAP11, DCAF10, PHF20L1, ZNF772, AC092881.1, SMARCAD1, N4BP2L2, TET1, TRIM33, ARHGAP5, CCDC88A, ZNF24, CAPN7, ATAD2B, ZNF292, SP3, HECTD2, NRIP1, RFTN2, CLASP2, TET2,
FUBP1, ZNF207, PKN2, ZFP62, CEP290, HFM1, UBA6, FBXL4, REST, CPSF6, SMC6, MRE11, NPAT, ZNF260, PIK3CA, PAPOLG, ZNF510, TPR, LIN54, RLIM, NIPBL, STAG1, CEP85L, G3BP1, NCBP1,
INPP5F, SAMTOR, KANSL1L, AC073052.1, TRIM13, TPP2, TTC33, REL, ZMYM2, ATP7A, GPR137C, ERCC6L2, ZNF518B, ALG10B, ZNF334, PHC3, THAP12, ATM, LRRCC1, ZNF354C, OSBPL8, ST6GALNAC3, MMS22L, KIF2A, ZNF654,
EIF4E, DNA2, PDS5A, FAM114A2, TUT4, DENND4C, PEG3, TMEM168, ANKDD1B, SMAD4, ZNF780B, PWWP2A, KLHL28, KNTC1, ZNF181, AGPS, FZD3, TAFA2, ZIK1, ZFAND4, ZNF782, HLTF, POLA1, RGPD6, ARID2,
TCF4, HACE1, TAF2, ARL5A, PCNX4, LTN1, ZNF493, MON2, SPATA7, ZDHHC17, PIK3C2A, ZC3H11A, PIAS1, ZNF85, TRIM23, GPBP1, ZNF300, RAD51B, KIF21A, FASTKD2, ZC3H11D, PKHD1, ZNF195, ZNF286A, ZNF12,
ADGRB3, THOC2, NEDD1, GRK3, GEN1, BIRC2, MSH6, CRBN, NLGN1, CNOT7, PIK3C3, MCM9, GAS2L3, ROBO2, DCAF16, DACH1, CNOT6L, ZNF519, DR1, MAP3K2, RPE, SEMA3D, EML5, RGPD8, RNF169,
OTULIN, FGD6, ZNF37A, INO80D, ACAP2, AP000866.1, CTPS2, DNTTIP2, MBTD1, COMMD10, INTS6L, MPHOSPH9, CEP78, UNC5C, CHIC1, ZNF627, QSER1, EFCAB13, CCNT1, KRR1, IPO11, ZFP1, CAMK4, PEX13, PYGO1

Transcription factor: ZNF69 (zinc finger protein 69)
